Organism: Homo sapiens
Source: Harmonizome
Gene-disease associations curated from genetic association studies

cardiovascular diseases; recurrence: ACE, GNB3
  disease cluster belonging to disease group cardiovascular (Genetic Association Database)
chromosome aberrations; myelodysplastic syndromes: POGLUT1
  disease cluster belonging to disease group cancer (Genetic Association Database)
endometriosis; ovarian diseases: CYP17A1
  disease cluster belonging to disease group reproduction (Genetic Association Database)
cardiovascular diseases; lupus erythematosus, systemic; systemic lupus erythematosus: IL10
  disease cluster belonging to disease group cardiovascular (Genetic Association Database)
cardiovascular disease; stroke; stroke, ischemic: SERPINE1
  disease cluster belonging to disease group cardiovascular (Genetic Association Database)
carcinoid tumor: FGF12, KIF16B, SLC12A2
  A tumor formed from the endocrine (argentaffin) cells of the mucosal lining of a variety of organs including the stomach and intestine. These cells are from neuroectodermal origin. (Human Phenotype Ontology, HP_0100570)
decreased lung function: GSTM1
  disease cluster belonging to disease group cardiovascular (Genetic Association Database)
bone neoplasms; neoplasm invasiveness; osteosarcoma: TGFBR1
  disease cluster belonging to disease group cancer (Genetic Association Database)
familial dysbetalipoproteinemia: APOC1, APOE
  Hyperlipoproteinemia (HLP) type 3 is a rare combined hyperlipidemia characterized by high levels of cholesterol and triglycerides, transported by intermediate density lipoproteins (IDLs), and a high risk of premature atherosclerosis and cardiovascular disease. (Orphanet Rare Disease Ontology, Orphanet_412)
myocardial infarction; sleep apnea, obstructive: ADRB2
  disease cluster belonging to disease group cardiovascular (Genetic Association Database)
hypercholesterolemia; ldlc levels: ACACB
  disease cluster belonging to disease group metabolic (Genetic Association Database)
lupus nephritis; nephritis sle; vasculitis: ABCB1, UGT1A7, UGT2B7
  disease cluster belonging to disease group immune (Genetic Association Database)
emphysema; pulmonary disease, chronic obstructive: ELN, GSTM1, GSTT1
  disease cluster belonging to disease group other (Genetic Association Database)
lung neoplasms; neoplasm of lung (disorder); occupational diseases: GSTM1, MPO, NQO1, XRCC1
  disease cluster belonging to disease group cancer (Genetic Association Database)
cancer; hiv infection; gastrointestinal bleeding; thiopurine methyltransferase activity: CYP2C19, CYP2C9, CYP2D6, NAT2, TPMT
  disease cluster belonging to disease group cancer (Genetic Association Database)
anemia, iron-deficiency; kidney failure, chronic: VDR
  disease cluster belonging to disease group hematological (Genetic Association Database)
blind vision; blindness; retinal degeneration: CEP290, CRB1, GUCY2D, RPE65
  disease cluster belonging to disease group unknown (Genetic Association Database)
adenocarcinoma; barrett esophagus; esophageal neoplasms: IGF1, IGFBP3
  disease cluster belonging to disease group cancer (Genetic Association Database)
sickle cell disease: HBB, NOS1, NOS3, XK
  disease cluster belonging to disease group other (Genetic Association Database)
coronary disease; diabetes complications; hemochromatosis; liver diseases: HFE
  disease cluster belonging to disease group cardiovascular (Genetic Association Database)
bladder neoplasm; neoplasms, prostatic; prostatic neoplasms; urinary bladder neoplasms: GSTM1, GSTP1, GSTT1
  disease cluster belonging to disease group cancer (Genetic Association Database)
blood pressure phenotypes.: AGT
  disease cluster belonging to disease group cardiovascular (Genetic Association Database)
anemia; thrombocytopenic purpura, idiopathic: CTLA4
  disease cluster belonging to disease group hematological (Genetic Association Database)
obstructive pulmonary disease and disseminated bronchiectasis: ADRB2, SERPINA1
  disease cluster belonging to disease group cardiovascular (Genetic Association Database)
crohn disease; crohn's disease; lupus erythematosus, systemic; systemic lupus erythematosus: NOD2
  disease cluster belonging to disease group immune (Genetic Association Database)
heart defects, congenital; tetralogy of fallot: ALDH1A2
  disease cluster belonging to disease group cardiovascular (Genetic Association Database)
abortion, spontaneous; pregnancy complications, hematologic; thrombophilia: F2, F5
  disease cluster belonging to disease group reproduction (Genetic Association Database)
brain injuries; cerebrovascular disorders; migraine disorders: MTHFR
  disease cluster belonging to disease group neurological (Genetic Association Database)
caffeine metabolic ratio: CYP1A2
  disease cluster belonging to disease group pharmacogenomic (Genetic Association Database)
cardiovascular diseases; fatty liver; hyperlipidemias; hypertriglyceridemia; inflammation: APOE
  disease cluster belonging to disease group cardiovascular (Genetic Association Database)

Collection: GAD Gene-Disease Associations
